Organism: Homo sapiens
Source: miEAA, miRPathDB Reactome mature

microRNAs (5):
hsa-miR-1268a, hsa-miR-223-3p, hsa-miR-4697-3p, hsa-miR-6758-3p, hsa-miR-9-3p

microRNA set: Glutamate binding activation of AMPA receptors and synaptic plasticity
